ENGASE (Homo sapiens): relations recorded in MSigDB transcription factor motif sets

ENGASE has its expression controlled by LEF1; MAZ; TCF3.